positive regulation of antibody-dependent cellular cytotoxicity
Homo sapiens, Gene Ontology annotations

Any process that activates or increases the frequency, rate or extent of antibody-dependent cellular cytotoxicity.

Identifier: GO:0001815
Synonyms: positive regulation of antibody dependent cell death; positive regulation of antibody dependent cell killing; positive regulation of antibody-dependent cell death; positive regulation of antibody-dependent cell killing; up regulation of antibody-dependent cellular cytotoxicity; up-regulation of antibody-dependent cellular cytotoxicity
Parent terms: is a positive regulation of type IIa hypersensitivity; is a regulation of antibody-dependent cellular cytotoxicity; is a positive regulation of leukocyte mediated cytotoxicity
Regulates: positively regulates antibody-dependent cellular cytotoxicity
Aspect: biological process
Evidence codes: IDA direct assay

Genes annotated directly (1):
- HLA-E (major histocompatibility complex, class I, E): involved in, IDA PMID:30134159
